Organism: Mus musculus
Source: miEAA, GO Annotations indirect mature

microRNAs (14):
mmu-miR-124-3p, mmu-miR-129-5p, mmu-miR-16-5p, mmu-miR-181a-5p, mmu-miR-199b-3p, mmu-miR-210-3p, mmu-miR-335-5p, mmu-miR-34b-5p, mmu-miR-34c-5p, mmu-miR-350-3p, mmu-miR-376b-3p, mmu-miR-694, mmu-miR-743a-3p, mmu-miR-743b-3p

microRNA set: T cell mediated immunity (GO:0002456)
